# disulfide oxidoreductase activity

Organism: Drosophila melanogaster
Source: Gene Ontology annotations
Aspect: molecular function
Evidence codes: IBA biological aspect of ancestor; IDA direct assay; IEA electronic annotation; ISS sequence or structural similarity

Catalysis of the reaction: substrate with reduced sulfide groups = substrate with oxidized disulfide bonds.

Genes annotated directly (7):
- Grx5 (Glutaredoxin 5): enables, ISS
- CG11007 (uncharacterized protein): enables, IBA
- Dld: enables, IEA
- Trxr2 (Thioredoxin reductase 2): enables, IEA
- Trxr1 (Thioredoxin reductase 1): enables, IEA
- CG5554 (uncharacterized protein): enables, IBA
- Trx2 (Thioredoxin 2): enables, IDA PMID:11877442

Further genes annotated to more specific terms (30):
Alr, CaBP1, Ccs, CG13473, CG3939, CG42376, CG4511, CG7484, CG7950, CG8517, CG8993, cl, Coa7, dhd, Ero1L, Grx1, Grx1t, Grx3, GstO1, GstO2, GstO3, Qsox1, Qsox2, Qsox3, Qsox4,
se, SelT, Tmx3, TrxT, Txl

Identifier: GO:0015036
Synonyms: disulphide oxidoreductase activity
Parent terms: is a oxidoreductase activity, acting on a sulfur group of donors
Child terms with annotated genes: protein-disulfide reductase activity (26); glutathione disulfide oxidoreductase activity (9); thiol oxidase activity (6); protein-glutathione oxidoreductase (glutathione) activity (4)
